Organism: Drosophila melanogaster
Source: FlyEnrichr library GO Biological Process GeneRIF
Set type: genes linked to the term through PubMed papers that mention both

Genes (10):
smo, Pvr, Ptp61F, dock, Pvf3, ptc, Atg1, Pvf1, InR, tor

Set: platelet activation (GO:0030168)
